Organism: Drosophila melanogaster
Source: FlyEnrichr library GO Biological Process GeneRIF
Set type: genes linked to the term through PubMed papers that mention both

Genes (11):
- chb (chromosome bows)
- cup (cup)
- Dhc64C (Dynein heavy chain 64C)
- Khc (Kinesin heavy chain)
- kug (kugelei)
- Lis-1 (Lissencephaly-1)
- nudE (nudE)
- osk (oskar)
- pav (pavarotti)
- Tm1 (Tropomyosin 1)
- tum (tumbleweed)

Gene set: protein localization to microtubule plus-end (GO:1904825)
